Organism: Homo sapiens
Source: CellMarker 2.0
Tissue: Breast
Condition: normal

Marker genes (2):
- CD40 (CD40 molecule): experiment (PMID 32291396)
- CD68 (CD68 molecule): experiment (PMID 32573490)

Cell type: M1 macrophage, Breast
Cell Ontology: CL:0000863
Papers: Prognostic value of macrophage polarization markers in epithelial neoplasms and melanoma. A systematic review and meta-analysis. Modern pathology : an official journal of the United States and Canadian Academy 2020 (PMID 32291396) | FGFR4 regulates tumor subtype differentiation in luminal breast cancer and metastatic disease. The Journal of clinical investigation 2020 (PMID 32573490)
